GO term: galactolipid catabolic process
Species: Mus musculus
Database: Gene Ontology annotations
Description: The chemical reactions and pathways resulting in the breakdown of galactolipids, any glycolipid containing one of more residues of galactose and/or N-acetylgalactosamine.
Identifier: GO:0019376
Synonyms: galactolipid breakdown; galactolipid catabolism; galactolipid degradation
Parent terms: is a galactolipid metabolic process; is a glycolipid catabolic process
Child terms with annotated genes: galactosylceramide catabolic process (2)
Aspect: biological process
Evidence codes: ISO sequence orthology; ISS sequence or structural similarity

Genes annotated directly (1):
- Pnliprp2 (pancreatic lipase-related protein 2): involved in, ISS; ISO

Further genes annotated to more specific terms (2):
- Galc (galactosylceramidase)
- Psap (prosaposin)
